# heart induction

Organism: Homo sapiens
Source: Gene Ontology annotations
Aspect: biological process
Evidence codes: IDA direct assay; IEA electronic annotation; IMP mutant phenotype; ISS sequence or structural similarity

The close range interaction between mesoderm and endoderm or ectoderm that causes cells to change their fates and specify the development of the heart.

Genes annotated directly (8):
- BMP2 (bone morphogenetic protein 2): involved in, IDA PMID:19736317; IEA
- BMP4 (bone morphogenetic protein 4): involved in, IMP PMID:20702560; IEA
- DKK1 (dickkopf Wnt signaling pathway inhibitor 1): involved in, ISS; IEA
- GATA5 (GATA binding protein 5): involved in, ISS; IEA
- MESP1 (mesoderm posterior bHLH transcription factor 1): involved in, ISS; IEA
- POU5F1 (POU class 5 homeobox 1): involved in, IMP PMID:19736317
- ROBO1 (roundabout guidance receptor 1): involved in, ISS (occurs in outflow tract)
- ROBO2 (roundabout guidance receptor 2): involved in, ISS (occurs in outflow tract)

Identifier: GO:0003129
Parent terms: is a organ induction; is a regulation of heart morphogenesis
Regulates: positively regulates heart field specification
